# TG(18:1(11Z)/20:5(5Z,8Z,11Z,14Z,17Z)/o-18:0)

Organism: Homo sapiens
Source: Harmonizome dataset HMDB Metabolites of Enzymes
Set type: metabolite
Association: protein-metabolite associations by manual literature curation
Measurement: association by literature curation

Genes (34):
CES1 PLB1 APOC3 MOGAT2 MOGAT3 CETP APOA5 P4HB PNPLA4 LIPE LIPG LIPA CPT2 PNPLA3 APOB LPL CPT1A APOA1 PNLIP SLC27A1 LIPC CPT1B CD36 MGLL PNLIPRP1
DGAT2 CEL LIPF MTTP MOGAT1 DGAT1 APOA4 APOE PNLIPRP2

Link: http://www.hmdb.ca/metabolites/HMDB49638
